Organism: Mus musculus
Source: Enrichr library miRTarBase 2017
Set type: experimentally supported targets of a microRNA
Resource: http://mirtarbase.mbc.nctu.edu.tw/

Genes (335):
C19ORF68, Gabrq, Sdc4, ZNF665, Plekha8, Tbc1d30, C1ORF112, Mmgt1, Arrdc3, SLC35E2B, Fam168b, Rab11b, Swt1, Tlcd3a, Bdnf, Cbln4, Lrig2, Ptpru, Igfbp5, C3ORF58, Exoc5, Rab6b, Nf1, Smco1, Adcy1,
Syt2, ZNF446, Gnas, Ptprs, Tmem72, Uggt2, Pds5b, Zc3h14, Cdc42se2, Klhl42, Jam2, Gsto1, Rap1gap2, Fam185a, Axl, Pnma2, Ctsa, Adam11, Tppp, Abcd1, Ppig, Ctnnd1, Ankrd12, Epb42, Sltm,
C2ORF49, Siral2, Bloc1s3, Mindy2, Wipf2, Angptl2, Slc49a4, Scamp5, Nav1, Susd6, ZNF317, Tbc1d22b, Dcx, Tmem184b, Rab3c, Alg2, Abr, Ankrd28, Trp53i11, Cdip1, Mfsd2a, Zbtb6, Prkd1, Mtcl2, Nceh1,
Ablim1, Tbc1d2, Nhlh1, Rgs17, Prrg3, Sec61a2, Scamp4, Fam168a, ZNF780A, Epb41l4a, Gab1, Slc48a1, Repin1, Mycbp2, Zfyve27, Ube2l3, Ogt, Fam171a1, Med22, Mbd5, Itga5, Camsap2, Gnpat, Pcdh8, Kif5c,
Setd7, Astn1, Lgalsl, C8ORF44-SGK3, Dtl, Xpr1, Zfp91, Zbtb43, Ubp1, Adipor2, Cplx2, Sfmbt1, Kcna1, Snx16, Idh3b, Opcml, Akap6, Eif2ak1, Cpne3, Slc38a1, Sema6d, St6galnac3, Crebrf, Bcl6, Bcl7a,
Fbxo9, Jph3, Tab2, Slc30a1, ZNF778, Ttyh3, Adgrg1, Kcnd3, Adat3, Ywhag, Sgpp1, ZNF174, Gpr26, Ralgapb, Cenpl, Aplp1, Prex2, Rab21, Epha8, Cpped1, Abhd14b, Mif4gd, Sfxn4, Tmem131, Hus1,
Klhl18, Ncald, Otud4, Rnf141, Tmod2, Arid2, Syt4, Agrn, Gnai2, Psat1, Cyrib, Grk2, Pum2, Bptf, Rab14, Dclk1, Cxcl12, Kcnq2, Pitpnc1, Rnf128, Zdhhc17, Rph3a, Lmnb2, Ssrp1, Max,
Tecr, Atp6v1h, Cd93, Spag9, Shisa6, Dhcr7, Cercam, Nsd1, Adarb1, Jag1, Stk4, Prom1, Rheb, Lhfpl3, Ppp1r16b, Arl15, Oxr1, Zfp532, Pofut1, Atxn1l, Rictor, Brwd1, C17ORF75, Amer1, Frmd4a,
Ddi2, Taok1, Srp72, Slc16a9, Celsr3, Mapre3, Fmnl2, Edem2, Snx30, Mapre1, Tmcc1, Iqgap2, Zfc3h1, Prkag2, Ski, Sox4, Zdhhc18, Tubb4a, Cndp2, Tnrc6b, Chka, Lgr4, Gdap1, Tesk1, Sptbn2,
Znrf1, Maml3, Rala, Srpra, Vps9d1, Plekhb2, Syt1, Tspan31, Dact3, Paqr8, Heatr3, Srcin1, Mical3, Shisa7, Mgat3, Cntn2, Ldlrad3, Phc3, Aldoa, Zfp704, Rab8b, Gprin1, Dusp11, Ppif, Gpr173,
Hpcal1, Galnt15, Abcf3, Cnnm3, Mlf2, Sema4b, Mbd4, Trmt10a, Pin1, Calu, Rasgrp1, Rnf4, Sco1, Insr, Arhgap26, Ocrl, Zyg11b, Neurod1, Rflnb, Zfp579, Stac2, Kitl, Pkia, Trpm3, Traf3,
Cdr2l, Txnl1, Arhgap1, Atp5mf, Clcn3, C20ORF194, Igfbp3, Sephs1, Napb, Asap1, Rnf144b, Sema4d, Fyco1, Dnm2, Gprin3, Snw1, Tmem109, Slc31a2, Cbx5, Wnk1, Cdk6, Nup210, Pak1, Trim36, Cbfb,
Ahcyl2, Ptprd, Ank2, Arid4a, Kdm5a, Edem3, Celf2, Scn2a, Aldh3a2, Plch1, Dnase2a, Ppp2r2c, Map1a, Camta2, Dock9, Prickle1, Tmem87a, Dbn1, Rorb, Pi4kb, Mavs, Tenm4, Tspyl1, Klf11, Usp4,
Ddx17, Vcl, Mapk4, Foxj2, Map3k7, Commd10, Ctdsp2, Cacna1e, Oprl1, Kcnc1

Gene set: mmu-miR-34b-5p
